FRONTOTEMPORAL LOBAR DEGENERATION WITH TDP43 INCLUSIONS, GRN-RELATED
Homo sapiens, Enrichr library DisGeNET

Set type: genes associated with a disease
Resource: https://www.disgenet.org

Genes (9):
- GRN (granulin precursor)
- RIMS2 (regulating synaptic membrane exocytosis 2)
- NELFE (negative elongation factor complex member E)
- TARDBP (TAR DNA binding protein)
- ATXN2 (ataxin 2)
- VCP (valosin containing protein)
- FUS (FUS DNA/RNA binding protein)
- TAF15 (TATA-box binding protein associated factor 15)
- UBN1 (ubinuclein 1)
